# PMC6070530-41398 2018 200 MOESM3 ESM.xlsx-regional Cluster PFC-MSC-age-bin 2 MSC

Organism: Homo sapiens
Source: Enrichr library Rummagene transcription factors
Set type: gene sets mined from supplementary tables of open-access papers
Resource: https://rummagene.com/

Genes (102):
SRD5A1 TNR PHACTR3 MEF2C RALGPS1 SCN3A RUMY2 ACTR8 CHRM1 TCF12 OPRK1 CPEB3 FAM135B TEX2 DNAH10 SCN2A SLC41A2 SYT3 B3GALT2 NAV3 FAM110B DYNC1I1 SEMA3C STAC2 VSNL1
PLXNA4 SSTR2 MC5R DHX15 RBM39 MARCHF3 CHRNB2 SNRK RIMS4 ZFAND5 RUMY3 DOCK3 HCN1 PRICKLE2 MMP24 CAMKK2 NR4A2 RAB3C FGFR3 DNAJC6 MAP3K13 CECR2 COX4I1 RNF17 SLA
DLG2 MCAM CDK5 RXRG PLK2 BAZ1A GPC1 SLC25A12 AMBN NFATC4 CDK5R2 ABCD2 ACSL1 KLHL1 GPR22 LRRC4C RUNDC3B SORCS1 CYP4X1 NELL2 ANKH RUMY1 DENND4A STARD5 SPOCK1
GANAB POPDC3 KCTD2 KLHL5 TRIM67 RUMY4 IL7 TRAF5 KIAA0319 LRRC8D PTPRT SLC43A2 GPR37 MCTP1 GPR85 SLC1A1 PGBD5 SAP30 CPEB2 CLTA GLIS3 KCNJ3 LFNG TMEM39A LMO7
AK7 CDH18

Study: PMC6070530
